# regulation of nuclear cell cycle DNA replication

Organism: Mus musculus
Source: Gene Ontology annotations
Aspect: biological process
Evidence codes: IDA direct assay; IEA electronic annotation; IMP mutant phenotype; ISO sequence orthology

Any process that modulates the frequency, rate or extent of The DNA-dependent DNA replication that occurs in the nucleus of eukaryotic organisms as part of the cell cycle.

Genes annotated directly (5):
- Aicda (activation-induced cytidine deaminase): involved in, IEA; ISO
- Cdt1 (chromatin licensing and DNA replication factor 1): acts upstream of or within, IDA PMID:11850834
- Dach1 (dachshund family transcription factor 1): involved in, IMP PMID:16980615
- Ilkap (integrin-linked kinase-associated serine/threonine phosphatase 2C): involved in, ISO
- Nuggc (nuclear GTPase, germinal center associated): involved in, ISO

Further genes annotated to more specific terms (8):
Ino80, Gmnn, Fgfr1, Atrx, Cdc7, Dbf4, Zmpste24, Wiz

Identifier: GO:0033262
Synonyms: regulation of DNA replication involved in S phase; regulation of DNA replication involved in S-phase
Parent terms: is a regulation of cell cycle process; is a regulation of DNA-templated DNA replication
Regulates: regulates nuclear DNA replication
Child terms with annotated genes: positive regulation of nuclear cell cycle DNA replication (6); negative regulation of nuclear cell cycle DNA replication (1); regulation of mitotic cell cycle DNA replication (3)
